Organism: Schizosaccharomyces pombe
Source: Gene Ontology annotations
Aspect: cellular component
Evidence codes: EXP inferred from experiment; IDA direct assay; IEA electronic annotation

Genes annotated directly (5):
- msy1 (MS ion channel protein 1): is active in, IDA PMID:40629316
- scs2 (VAP family protein): is active in, EXP PMID:32735772 | located in, IEA
- scs22 (VAMP/synaptobrevin-associated protein family protein): is active in, EXP PMID:32735772 | located in, IEA
- tcb1 (tricalbin, C2 domain protein (phospholipid binding) ER-plasma membrane tethering protein Tcb1): is active in, IDA PMID:40629316
- tcb3 (tricalbin): is active in, IDA PMID:40629316

GO term: cortical endoplasmic reticulum membrane
The lipid bilayer surrounding the cortical endoplasmic reticulum.
Identifier: GO:0160219
Parent terms: is a endoplasmic reticulum tubular network membrane; part of cortical endoplasmic reticulum
